Gene list: methylation-dependent protein binding
Species: Homo sapiens
Database: Harmonizome dataset GO Molecular Function Annotations 2023
Link: http://amigo.geneontology.org/amigo/term/GO:0140034
Set type: molecular function
Association: gene-molecular function associations from curated gene annotations
Measurement: association by literature curation

Genes (69):
ZCWPW1, UHRF1, SUZ12, CBX3, CDYL, ZMYND8, CXXC1, ING3, TP53BP1, WDR5, MSL3, CHD1, RRP8, KDM5A, ZMYND11, CBX1, ING1, SPIN4, PWWP2A, ING5, CHD8, PHF20L1, CBX6, PHF1, NCAPG2,
SPIN3, ING4, NCAPD3, MPHOSPH8, TRIM24, ZCWPW2, MTF2, THAP7, ZZEF1, MBTD1, CBX5, CDY1, MSH6, MORC3, ZZZ3, MORC4, SPIN2B, TDRD3, HDGFL2, CBX8, SGF29, ING2, KDM8, PHF19, LRWD1,
SPIN2A, L3MBTL3, BPTF, GLYR1, PHF8, PHF13, ATRX, RAG2, FMR1, JMJD7, DPPA3, KMT2E, PYGO1, L3MBTL1, KDM7A, SPIN1, L3MBTL2, CBX2, KDM4A
